Organism: Homo sapiens
Source: Harmonizome dataset CCLE Cell Line Gene Expression Profiles
Set type: cell line
Association: gene-cell line associations by differential expression of gene across cell lines
Measurement: gene expression by microarray

High expression (704):
POU4F2, CPB1, SLIT1, FFAR2, BHMT, CPA1, LOC100506827, GRIN3A, LMX1A, SRGAP3-AS2, F9, FOXN4, PPP3R2, VWA5B2, PPM1L, ARMC3, CA5A, PKD2L1, SEZ6, FAM162B, SCT, GCM1, TMEM176A, TTC29, NEURL2,
TEKT1, THRB, PRR19, SYT4, HOXA1, PDZRN3, PLXNA2, HOTAIRM1, AGT, ZSWIM5, MAN1C1, CDK18, SHOX2, COQ10A, PIGT, ZSWIM3, ADH1A, FOXA3, LINC00261, ACOT8, KCNJ6, FOXA2, GCA, BACE1, ANKRD53,
UNC119B, BKGD, MARCHF8, SCG3, GPATCH3, HOXA2, NFASC, KCNH6, KCNJ3, TPH2, GHRHR, RFX6, TMEM176B, PER3P1, TMEM86B, SPATA17, THSD7A, SLC29A4, ECHDC3, BORCS7, PLCL1, RBM23, SMCO4, RCAN3, TOLLIP,
CFAP45, CFAP276, PEX19, SLC7A2, OR7D2, FSD1L, WDR38, SVOP, IHH, TP53BP2, DDC, CIMAP3, EIF1B, CD99, ADGRD1, MYO18B, ESYT1, PCSK2, TPPP3, ADGRA1, HYDIN, FRY-AS1, TEKT2, PCDHB4, RFX2,
MATCAP2, CDH12, FLVCR1, LINC01558, IP6K1, AFDN, CARTPT, AKR7A2, A1CF, NCK2, LOC441179, KLHDC2, DISP3, TNP1, ROR2, SYT2, PTBP2, GUSBP1, CXXC4, DIPK2A, DNAH7, MMP26, SCGN, SKAP2, MAML3,
ROBO1, ZNF132, FSTL5, SH3RF3, MZF1, ADCY2, SLC38A3, ACVR1C, PAX4, FAM135B, AGXT, GABRB2, MYLK4, RIT2, CACNA1H, RIBC2, ZBTB18, UBE2QL1, KDM5D, IFT52, PROX1, C14orf93, CDK5R2, OCIAD1, GABRG2,
CLSTN2, GATA4, PKIB, RAP1GAP2, PCDHB13, F10, CLXN, ZNF620, MGAT4A, GOLT1A, IGLV7-43, KCNH7, NEGR1, GPR88, SERPINF2, WDR49, PRLHR, CADM2, SEZ6L, FNDC5, IDI1, FOXJ1, RSRC1, TTTY15, FKBP1B,
PALS2, C1QL1, MVK, KAT6B, SERPINA10, ONECUT2, CCDC106, ZNF225, SRRM4, FAM222A, CADPS, FBXW7, PFDN5, NLGN4Y, RDH12, CFAP20DC, CHGA, SYS1, PDGFA, PSEN2, CCDC190, LINC01465, MORN5, ZNF211, FOXO4,
USP30, HEPACAM2, GRIA2, LMOD2, CFAP95, ZSCAN5A, CNNM3, USP42, NOVA1, ZSCAN22, CHD6, RPS6KC1, CHRD, SLC35G2, TM4SF4, ZNF776, C19orf44, PSMF1, KCNB2, TTC33, TLCD4, MSRB1, HCFC2, L3MBTL1, BSN,
APOBEC2, DYRK1B, ZBBX, GPBAR1, CABP7, DEUP1, ANKRD33, CFAP184, SALL4, ZNF662, MYO3A, SHISA8, TTLL7, EFCAB6, RAMP2, MGAM, OSER1, NPAS3, USP6NL, DOCK8-AS1, ROBO2, KCNJ5, ADNP, RALYL, FAM174B,
PROC, UNC80, NAXE, NAP1L5, TRIM23, DNALI1, CACNA2D1, OSCP1, GABRA1, THPO, LRFN3, PCDHA2, FBXO15, UNC13B, NR3C2, ZNF134, RNF114, SLC66A1, LINC02905, RPRM, ODAD4, DMAP1, SPEN, IQCC, UTY,
USP9Y, NCALD, HOXA7, SPAG16, ASTN1, TMEM145, MORN2, GALNT13, GCK, CLVS2, NECAB1, PEMT, MTTP, BEST4, NWD2, RTN4RL2, MAN1A1, TRHDE, ZNF764, SLC19A2, UPF3A, SLC5A12, MYL6B, ZCCHC3, PLEKHB1,
TXNDC16, RAPGEF4, SCG2, SERPINI1, PDE3B, CHD7, TSHZ1, SEMA6A, RNF128, POU3F3, SLC7A14, F2, MIR7-3HG, A1BG, INSM2, FIGLA, PTER, NOL4, F7, ADGRL3, FLRT1, GFRA3, ARF5, ATP5MC2, AGO3,
GHR, PCDHB7, KANSL3, PGM5, GJA4, DDX17, SCAMP5, COL2A1, KLHL13, MTERF2, POLR3B, CLDN14, CCM2L, DRC1, TBL1XR1, TMEM11, ZNF233, LNX2, ZNF584, CPLX1, ZNF226, PCDHB6, ZNF37BP, TBL1Y, APOA1,
AMBP, SOS2, APOC1, PLCXD3, ABCA3, PPP1R14C, ZDHHC4, TXLNGY, CBFA2T3, HNF1A, LRIG3, CELSR3, STUM, DTX3, FBXO42, C1QTNF3, GRIK2, THTPA, LRRC10B, APOA2, CNNM2, SERPINA1, SERPINI2, HFM1, LINC00487,
DACT1, ZNF496, MLLT10, KIRREL2, UBTD2, ERCC6L2-AS1, CCDC142, ARPIN, PTPRA, L2HGDH, GDAP1L1, DLL4, NUCKS1, NPW, PRXL2B, TRAPPC13, SZT2, RFX3, ZNF324, GRIK3, FKBP3, HOXA4, BHLHE22, RIMS2, KCNB1,
NR0B2, LRRC73, PCDHB18P, FBXO33, ZNF417, PHF14, TOX3, DNAH14, FOXP1, TSPYL5, ESPL1, VSTM2L, PDE11A, ANKRD46, ZFAND4, CPLX3, CRIP3, ASCL1, ARHGAP19-SLIT1, CAMK2D, SRGAP1, CACNA1A, KLHDC8B, ZBTB39, C12orf43,
GSTA1, GC, TTR, PLA2G12B, OR51E1, ZMYND10, PDK4, TAL2, PPT2, KCTD3, UCP2, PIH1D2, IGF2BP3, TPD52, GET1, ZBTB45, DISP2, SPMIP6, CGNL1, TMEM38B, ANXA13, C8orf76, CHID1, ZNF618, AKR7A3,
BRSK2, ARHGEF10L, ONECUT1, HOXB8, CDC42, FRYL, CDKAL1, CARD18, GUCY2C, NEUROD1, ARX, GSTA4, PCDHB12, LIN7A, CFAP126, ZFY, NCOA5, PSMB5, JPH1, RPH3AL, TBCCD1, POLE2, SAMD5, DVL3, LOC401463,
ODAD1, FCGRT, APOOL, LINC00184, MTFR1L, APOE, LRRC36, BTG1, SCAPER, KCTD6, GUCA2B, KPNA6, C12orf42, GRIK4, FITM2, ZNF324B, AMER3, GCH1, GDAP1, APOC3, POLR3A, KIAA0232, TMEM234, SLCO6A1, PAIP2,
ATF7IP, SPOCK3, KPNA5, CPEB3, ATXN2, CHGB, SLITRK3, HCN4, KANSL1L, NAALAD2, CRYBA2, CUL4A, TMEM169, SLC30A5, GPR4, RTL5, SORBS1, WFS1, CALCA, PBX2, VCPKMT, IQUB, LOC100507353, GNAO1, RIC3,
NKX2-2, DUSP13B, CCDC126, HOXA10, HECTD2, YPEL2, IFT140, MOV10L1, RIMKLA, RNF157, STPG1, VPS25, CENPBD1P, PDGFRA, PEX5L, PGBD2, TRPM6, FGF12, ABHD15, NHLH1, RRP15, NPC1L1, DYRK2, SLC35H1, CPE,
FSIP2, ZBTB16, SLC9D1, CCDC87, ENOX1, RGS22, DAGLA, TMX1, SDR39U1, NPTX1, ELOVL2, TCEA3, ACAP3, TTC23L, CCNY, RMST, RPS4Y1, DIXDC1, HNF4G, ERICH3, ABHD13, PTCH1, CBFA2T2, STXBP5L, DYNLL1,
CERT1, PGAM2, DLL3, ZNF2, ZNF852, ZNF497, PLN, PHYHIPL, ZNF625, PSD2, FOXJ3, HS3ST6, SARNP, SLC25A3, RSPH4A, BHMT2, ZNF300P1, SMDT1, PTOV1, UBE2C, WRNIP1, RAB39A, SC5D, SLC25A22, NEK4,
BPHL, AGO1, FOXD1, GTPBP6, DCX, RAP2A, PIGM, KRABD1, IPPK, TCF12, COL22A1, MANEAL, KLB, HPCA, NDFIP1, RERE, LZIC, XG, RPRML, TEX30, CPEB4, DCDC1, B4GALNT1, KCTD16, ARIH2OS,
RPL13A, SLC38A4, MINPP1, SNHG9, PTPRU, FZD5, MED25, COMMD2, EP300, MTMR7, SCN8A, CDC42BPA, SYT7, HECTD4, FNIP2, TMTC2, HES5, UNC79, CRHR2, DEAF1, SMIM12, FHAD1, FAM81B, C2, DCTN2,
SYP, SCGB1A1, CFAP418, VIPR2, GNAZ, HOXB-AS3, CAND1, MMAB, HMGCR, GRIP1, APBA1, DUSP23, CFAP70, ASGR1, PCDH19, NISCH, CEP164, DMGDH, FBXL15, ANGEL2, KCNC1, CFAP210, RADX, MGAT2, TRIM9,
KCNMB2, HAGLR, PPP2R3B, CALCB, FARP1, ZNF304, ADIPOR1, PSENEN, LNX1, AGMAT, TMEM198, CYP2C8, PDGFD, EMX1, TTC28, COA3, DLL1, KHDRBS1, RIBC1, ST6GALNAC5, SIDT2, UCP3, SLC68A1, WLS, LOC100506851,
FEV, ZNF418, PRLR, MYOM1

Low expression (962):
HTR3B, CCDC184, COMMD6, ADARB2, GAL3ST4, C1orf94, EEPD1, MPRIP, SIRT3, MYO7A, WT1-AS, LOC646762, ITGA10, IL12RB1, SCARA5, CHD5, FMNL1, LOC100506258, IGHE, SLC13A5, MYBPC3, ABHD12B, CEP170B, STEAP4, CRYBG2,
MT1G, CLDND2, CACNA1C, F13A1, HOXC13, PDE1B, IL11, TLR8, SYNPO2, LDHB, FBXO39, PTGS1, CD5, NECTIN1, KIF2B, PCSK4, NAT16, TBX21, TEK, RETSAT, UPK3B, CATSPERZ, EIF2B1, BTNL3, PRX,
CCDC70, ARHGEF4, NOX5, KLHDC7A, SYNPO, KIAA1755, MYH14, FGFRL1, ITPR3, JAK3, PLEKHG5, CCL11, TKTL1, TMEM105, FLJ31104, XPO4, GP1BA, LOC100506319, ADAMTS14, FSHR, CIMAP1A, CILP2, ASIC2, RARG, SEL1L2,
CAMK2A, LOC400620, PWRN1, LOC100506405, SMO, ITPRIPL2, EGFLAM, EEF1D, MARVELD3, ALOX12P2, RASGRP3, SLAMF9, GPR68, BARX2, HSPB3, PSMD9, THEM6, OPCML, SP6, SOCS3, SLC25A30, RAX, CARS1, CHSY1, PECAM1,
CD8B, ZNF280A, LCNL1, IL17RA, ISG15, NKX2-5, VPS13A, HOXB1, NIPAL4, OOSP2, CRYBB1, PHLDB1, DAPK2, PDGFB, JDP2, ZNF524, IL21R, NEU1, SPOCK2, ATP6V1E2, DUOXA1, EDDM3B, CD6, SULT1A2, DIABLO,
ADAP1, CECR7, OGFOD2, LINC00173, CLCNKB, LINC00520, DGKG, CCR1, SPRR2G, A4GNT, DEFB129, LBX1, SCARF1, COX6B2, PGGHG, CBLN3, IL12B, DUSP11, LOC100506504, CNN2, LY6G6C, SLC27A1, PTPRCAP, KRT32, GTSF1L,
RAB20, NDEL1, CSH1, PXT1, PRRG3, CIMIP2B, B3GLCT, SPATA42, FAM9C, HK1, GM2A, PLPPR5, KRTAP4-12, GPX2, PILRA, PFKFB3, CCL24, PRR30, TEX22, CYP2B7P, ORAI1, FAM90A1, ODF4, ACBD4, PARP10,
SLC34A3, ZCWPW1, HOXC8, IKZF1, LPIN1, LENG9, LRRC59, GDNF, DMRTB1, SMOX, PRELP, SERPINA4, DENND1C, KCNQ1DN, DCAF4, LAMA3, CAMKK2, FGF1, ATXN7L1, KCNK2, KIF26A, DRP2, WDR1, MPZ, ENGASE,
TRPM3, ANAPC5, PPP1R3D, SLC6A17, MRAP, POM121L2, KCNQ1, SIRT5, POLR1G, ALS2CL, ADIG, NUDT18, RCVRN, FGD5, SLC4A1, ZDHHC24, PLD4, TNFSF18, RNASEL, SERPINA9, CCBE1, C2CD2, C20orf204, TGM5, ANKRD28,
IL17C, LRCH4, SOX17, LOC727944, SEMA6B, FAM178B, OR10A4, TMC7, NLRC3, PLCB3, DRD1, LRRN3, IVL, PIEZO2, SLIRP-OT1, TCL6, ANGPT4, ADAM11, HR, PTCH2, HBE1, IRAG1-AS1, TMEM120B, LOC100506207, DLEC1,
POGK, GARIN1B, OVOL1, TIFAB, FLNA, CTRB2, FAIM2, LINC00317, LPP, WT1, LMNTD2, SH3BP2, CYBC1, HRH2, NMUR1, CRMA, CYTH4, VWA3A, GREB1, CACNA1E, PRCD, PSORS1C1, LGR6, ATP2C2, KRT33B,
DYSF, TMEM239, PGF, FCER1G, CARINH, NLGN2, CD22, TULP1, SLC35F2, SPRY3, HPSE2, SYT15, TREML3P, LYZL4, IFNA6, MS4A6A, GDF2, CYP24A1, MSRA, BTN3A1, SLC6A1, CTSH, BOC, RAB17, PLAAT5,
TUB, TCF15, CD3D, PRDM12, RNF122, CA5B, NSG1, CST7, LOC100127974, CREG1, LOC441601, NACC2, TIGAR, GAB4, LOC100128164, CASP10, BFSP2, LTB4R, KCNH5, NOS1, EIF2S2, SYNE4, LINC00293, SPATA32, C1QTNF1,
SLC7A8, NEK6, COL10A1, PDE5A, PAX1, ASPG, UCA1, CPXM2, RAD50, HTR6, GAS7, LSMEM2, LZTS1, LOC388692, MRM1, BLVRA, SHISAL1, CCDC102A, THAP4, NNAT, DIPK2B, TRIM11, TRAV24, PTGDS, ZNF843,
IMPA2, GPR101, EIF2S1, TTC7A, ITPRIP, EMP2, NAPSA, NLRP4, FXYD3, IL37, IFNA16, PAMR1, LOC100507330, RHBDF2, PART1, ELF5, KLK8, PRNP, COL4A5, ROBO4, AVPR1A, POU2AF2, HAVCR2, PKD1L1, SCRG1,
KCNE3, RHOJ, AFF2, MMP15, CXCL3, IQGAP1, PRRC1, TRAV40, DNAH3, PKNOX2, C1RL-AS1, CDK6, INKA1, LOC100129098, MROH6, IRAG1, GPR27, LMAN1L, CABP4, TEX26-AS1, STX11, FCN1, RNF4, LAP3, DSC1,
ANGPTL2, KLK3, PDLIM2, LOC340074, TVP23C, KLK4, NCOR2, PML, NTRK3, APOL5, ABLIM1, XKRX, STARD5, LOC100507351, DLGAP1, LOC643733, TBX2, ADGRG4, MRGPRX4, IL17RD, LYNX1, IER5, MUC2, WWC2-AS2, AIF1,
STAC2, SLURP1, NEFH, LRRC4C, ADCY5, LINC00482, ANXA6, DDA1, TLR5, HAR1A, BOD1L1, TMSB10, CALHM5, SEMA7A, KCNS2, GOT1, LOC100506558, ADAP2, C11orf86, KCNQ2, NOL8, SLN, ACSF2, SP7, APBB1IP,
FILIP1, ANK1, C20orf141, TXN, STRA6, MYH11, SLC28A1, LAMA4, GFI1B, ERN2, SFTA2, LOC100271832, IL21, BARHL1, TFAP4, CAPN5, JOSD2, IL36RN, C11orf68, BPIFC, GFRA1, C9orf163, HLA-DRB1, CCR7, RLBP1,
PPEF1, LOC339874, SLC67A1, SIGLEC7, CD52, PRSS50, C1orf116, CARD19, CELF5, CUX2, PLEKHN1, WFDC11, AFF3, TRAV36DV7, TNF, DDX4, MMP28, PADI1, FUT7, MIMS1, LOC100505711, CCDC15, LOC100289495, TNFSF8, SCN1B,
GPR26, DIPK1C, RAB6B, B4GALT1, RBP3, FGL2, DRD2, PP14571, LOC221122, GJB5, DYRK4, CLCA2, TANC2, SMPDL3B, OR8B8, CCL25, ZNF831, TAFA4, LLGL1, CCL19, RNASE1, NPHS2, KLHL10, KCNK7, DAZAP2,
NES, PLCD1, SAMD14, BMP5, PARN, ABRACL, TNFRSF10B, MUC5AC, TMEM190, TEKT5, SH2D4B, APOL2, CYP2A6, CA13, TGM6, LCN8, TDRP, P2RX2, CACNB4, BPIFA3, NXPE1, NFIC, LOC401317, TNFRSF10C, CACNB3,
SLC6A20, UFM1, COL5A3, POLE4, INSL4, LILRB2, FGD2, RGS11, GTF2F2, FMN1, GLT1D1, DLG3, LDAF1, BACH2, ANGPTL6, RNMT, VCAM1, RHCG, TIPE2, H2BC12, PRKX, SHISA5, CD1D, EPAS1, P3H2,
TRMT1L, APLNR, BEND7, RTP3, RALBP1, TMEM40, KRT4, GPR15LG, HMCN2, ADTRP, DES, POMC, TSC22D3, RIC8A, TREX1, TLR8-AS1, TMEM132E, THRSP, TRIM5, CBX2, SLC3A2, VNN1, IRF5, RSPH6A, IPCEF1,
HELZ2, VGLL1, ARK2C, SULF1, CLDN19, CYP1A2, FRMPD4, RNF135, CLDN23, FAM186A, GLP1R, EPB41L4A, GTPBP10, STKLD1, HS3ST4, ASPNAT, ITGA11, KCNQ3, TBXA2R, TRPC7, IQSEC2, CD248, ASPDH, CITED4, NDOR1,
ARHGAP22, HDHD5, SACK1A, SIRPB1, MORN1, C17orf78, FBXO27, IL24, NDN, MMP2, MICU2, C10orf62, DDAH1, INTS6-AS1, TNFRSF9, PZP, CD79A, ALDOB, MMP13, TBXT, MFGE8, PRAG1, LOC100506374, TNFRSF25, LTBP2,
SRI, SBNO1, SLC66A3, ITGA8, NR2E3, RABEP2, TNFAIP8, MS4A14, CNTNAP5, ELOA2, LINC02878, XYLT2, BET1L, IGLV4-3, BEND2, DBH-AS1, MICB, HUNK, SIMC1, RGL4, SSTR5, ADAMTS15, LAIR2, TPO, NHEG1,
PIWIL1, MYH16, C10orf53, KCNN3, MCTP2, LINC00330, DENR, CD3G, CATSPER1, COL14A1, LY6E, PRDM11, LPIN3, PLA2G7, CACNA1S, SIGLEC1, KCNT1, SLC22A14, NUPR1, PRDM9, PHF7, GSX1, EPHB3, SULT4A1, PAK5,
FAM124A, QSOX1, PDZD7, SP100, PPP1R3F, SMR3B, TMIE, NOTCH3, FAM217B, TMEM221, PRB1, FOLR2, CTSE, GABARAPL3, SLC25A48, PRSS53, FOXJ2, RP1L1, GRIN1, SRPK3, ABHD16B, KCNJ1, ALDH3B1, BAIAP2L1, RAG2,
GIPC3, GBX2, HOXD-AS2, MPP3, MROH8, SPDEF, KPNA3, EPHB4, TNFRSF1A, SP110, HCRTR2, SLC22A7, CLIP1, UCHL3, NKAIN4, RPS6KA2, SPRR3, LY6K, MBD2, TP73, EXOC3L2, FNDC10, OR1I1, RPS6KA4, C20orf203,
ABCC4, TUBB4A, HCCAT5, PAX5, DHH, XDH, MYF6, SEPTIN9, CD55, DSG3, LOC100506813, RGS6, TBC1D10A, LOC1720, CPED1, C9orf152, CXCR6, MICAL2, LINC00320, DSCR10, CUL3, PARVB, ADORA1, NOX1, S1PR4,
FAM186B, CARD11, TNNT2, FGF6, MEP1A, MYPN, CD101, SEMA4A, SAMD12, CYP39A1, MYL12A, CNTNAP4, CEACAM3, PADI2, FCMR, POM121L12, PIGL, CRCT1, ZNF365, COL5A1, ELFN2, GALR1, PTCRA, WFDC3, GHRLOS,
KLF2, IGF1R, MTCL1, GJB3, TSGA13, JPH3, FPR2, LRRN4CL, CSF1, MRPL46, AK8, FAH, NPAS2, SMCP, CLEC12B, DOK5, BTN3A2, NCKAP1L, LOC100505710, GRIN2B, CTCFL, DOCK2, LYPD4, LY86, FSTL3,
ZSCAN23, FLJ20712, CD209, PLIN5, FGFBP1, LDHC, PTGFR, IRF1, FZD4, ACOT11, GADD45B, DGKQ, CCDC14, FATE1, ACY3, ASB16, LOC100505478, RAB12, ZNF598, TIAM2, LOC284933, LOC389332, ALK, PRICKLE3, SLC25A41,
CPAMD8, RIN1, RNF39, ARHGAP28, LIPC, GALP, ENPP1, JAKMIP3, PHEX, SH3TC2, DNPEP, PRRX2, TEX38, FGF4, MT1F, DTX2P1-UPK3BP1-PMS2P11, ZBED11, SLC35C1, ZFP57, TMEM95, PCDHGC4, CCDC69, SPACDR, MPV17L, CDKL5,
LST1, HHLA1, SLC22A5, ADGRE5, PACSIN1, CNTN2, DRAM1, CDH23, CX3CL1, LAMA2, THY1, STX6, TNPO3, CTSC, EGFR, PDE4A, CALHM1, GALNT5, CD300LB, TSPAN14, PVT1, LOC338963, SDS, UBTD1, KCNIP3,
GBP5, DIRC1, ELK1, MIR1-1HG, BCL11B, PDS5B, FLJ25758, LOC100507311, TXNDC2, SPINK7, SYNDIG1L, C3orf49, B3GNT3, PIP, TCAP, LOC284395, RASL12, HIP1R, MYLK2, REEP5, LOC100507480, GPIHBP1, CDX1, MYL12B, ABI3,
TRAV16, B3GALT5-AS1, DEFB119, UNC13C, DNAH2, GALNT10, C10orf67, ZBP1, FXYD5, PDIA5, KCNIP4, LINC01599, LOC100506431, SLC5A4, MTNR1A, PCNX2, SYDE1, PRM3, NUFIP1, KCP, TAT, CHD3, DCLK2, LRRC18, STK17A,
ZNF536, IL1A, FYB1, GSN, OTX2, MGLL, FLVCR2, SPRN, FAM107B, LINC00589, COL9A1, ALPK1

Gene list: ECC12
A immortal human stomach-derived cell line cell that has the characteristics: Small cell gastrointestinal carcinoma showing creatine kinase-BB and aromatic L-amino-acid decarboxy. Cell growth is slow. (Cell Line Ontology, CLO_0050807)
